Gene list: METABOLITE LEVELS (PYROGLUTAMINE)
Species: Homo sapiens
Database: Enrichr library GWAS Catalog 2025
Set type: genes mapped to variants associated with a trait
Resource: https://www.ebi.ac.uk/gwas

Genes (15):
PRTFDC1, RELN, XXYLT1, ANKRD6, BNC2, SORCS1, CDK5RAP3, TPD52, MYO5A, APCDD1, SLC12A1, DAP, NALF1, CTNNA3, ICA1
